Organism: Schizosaccharomyces pombe
Source: PomBase single-locus phenotype annotations

Genes whose perturbation gives this phenotype (1):
- cut14 (condensin complex SMC subunit Smc2): cut14+ (wild_type, Knockdown, microscopy) PMID:33434270

Phenotype: decreased anisotropic motion of mitotic chromatin
A cellular process phenotype observed in the vegetative growth phase of the life cycle in which the anisotropic movement of chromatin occurs to a lower extent than normal during mitosis. Normally, chromatin moves to a lesser extent, and with less freedom of movement direction (i.e. more anisotropically), during mitosis than during interphase.
Identifier: FYPO:0007638
Synonyms: decreased anisotropic chromatin motion during mitosis; decreased anisotropic chromatin movement during mitosis; decreased anisotropic mitotic chromatin mobility; decreased anisotropic mitotic chromatin motion; decreased anisotropic motion of mitotic chromatin during vegetative growth; decreased anisotropic movement of mitotic chromatin
Parent terms: is a decreased chromatin mobility
